Gene set: Myxedema
Species: Homo sapiens
Database: Harmonizome dataset DISEASES Text-mining Gene-Disease Association Evidence Scores 2025
Description: OMIM mapping confirmed by DO. [SN]. (Human Disease Ontology, DOID_11634)
Set type: disease
Association: gene-disease associations from automated text-mining of biomedical literature
Measurement: association by text-mining

Genes (95):
TSHR TG TPO AVP POMC SERPINA7 PIK3C2A TRH ALB DIO2 INS CKMT2 CKMT1B CKB CKM TSHB SLC16A2 THRB IGF1 CTLA4 PTH TNFRSF25 PRL SLC5A5 IGF1R
ACOT8 CKMT1A PTPN22 GPT AIRE CRP REN SLC16A10 CD4 SLC26A4 PXDNL PXDN DIO1 GOT1L1 THRA NPPA ATP12A ATP4A LDHAL6A CD40 ENO1 ATP5PO ACE TNF SLC30A10
PDCD1 LDHAL6B F2 IL6 FCRL3 IL16 TTR CRH CD8A TXNRD2 IFNA16 IFNA14 IFNA7 TSGA10IP IFNA10 IFNA21 IFNA8 IFNA6 TNFRSF10A IFNA5 IFNA13 IFNA4 SLC30A8 MYH14 LDHC
IFNA1 IFNG IFNA17 IL2 VWF AQP2 IFNA2 NPPB TOR1A ELP6 GPT2 ECM1 LHCGR MB GCG F3 IL1B CD274 AVPR2 HAS2
